Organism: Sus scrofa
Source: Gene Ontology annotations
Aspect: biological process
Evidence codes: IEA electronic annotation

Genes annotated directly (1):
- PCM1 (pericentriolar material 1): involved in, IEA

GO term: interkinetic nuclear migration
The movement of the nucleus of the ventricular zone cell between the apical and the basal zone surfaces. Mitosis occurs when the nucleus is near the apical surface, that is, the lumen of the ventricle.
Identifier: GO:0022027
Parent terms: is a nuclear migration; part of cell proliferation in forebrain
